# TG(20:3(5Z,8Z,11Z)/22:1(13Z)/22:1(13Z))

Organism: Homo sapiens
Source: Harmonizome dataset HMDB Metabolites of Enzymes
Set type: metabolite
Association: protein-metabolite associations by manual literature curation
Measurement: association by literature curation

Genes (34):
- CEL (carboxyl ester lipase)
- APOB (apolipoprotein B)
- CD36 (CD36 molecule (CD36 blood group))
- CES1 (carboxylesterase 1)
- PLB1 (phospholipase B1)
- MOGAT3 (monoacylglycerol O-acyltransferase 3)
- PNPLA4 (patatin like domain 4, phospholipase and triacylglycerol lipase)
- LIPE (lipase E, hormone sensitive type)
- APOA1 (apolipoprotein A1)
- MTTP (microsomal triglyceride transfer protein)
- DGAT2 (diacylglycerol O-acyltransferase 2)
- PNLIPRP1 (pancreatic lipase related protein 1)
- LPL (lipoprotein lipase)
- LIPA (lipase A, lysosomal acid type)
- DGAT1 (diacylglycerol O-acyltransferase 1)
- LIPF (lipase F, gastric type)
- APOA5 (apolipoprotein A5)
- APOE (apolipoprotein E)
- P4HB (prolyl 4-hydroxylase subunit beta)
- LIPC (lipase C, hepatic type)
- MGLL (monoglyceride lipase)
- PNPLA3 (patatin like domain 3, 1-acylglycerol-3-phosphate O-acyltransferase)
- SLC27A1 (solute carrier family 27 member 1)
- APOA4 (apolipoprotein A4)
- LIPG (lipase G, endothelial type)
- PNLIPRP2 (pancreatic lipase related protein 2 (gene/pseudogene))
- CETP (cholesteryl ester transfer protein)
- CPT1A (carnitine palmitoyltransferase 1A)
- CPT2 (carnitine palmitoyltransferase 2)
- PNLIP (pancreatic lipase)
- MOGAT1 (monoacylglycerol O-acyltransferase 1)
- MOGAT2 (monoacylglycerol O-acyltransferase 2)
- CPT1B (carnitine palmitoyltransferase 1B)
- APOC3 (apolipoprotein C3)

Link: http://www.hmdb.ca/metabolites/HMDB51104
